# GO0042640 anagen

Organism: Mus musculus
Source: miEAA, miRWalk GO mature

microRNAs (12):
- mmu-let-7b-5p
- mmu-miR-101a-3p
- mmu-miR-146a-5p
- mmu-miR-149-5p
- mmu-miR-15a-5p
- mmu-miR-181a-5p
- mmu-miR-199a-3p
- mmu-miR-340-5p
- mmu-miR-34a-5p
- mmu-miR-709
- mmu-miR-758-3p
- mmu-miR-9-5p
